Organism: Caenorhabditis elegans
Source: WormEnrichr library Phenotypes WormBase 2018
Set type: genes associated with a phenotype

Genes (14):
atg-3, C07H6.10, cgh-1, cpb-3, dcr-1, ddx-17, larp-5, mbl-1, mtr-4, rbm-39, rsp-3, rsp-6, set-2, sup-26

Set: dendritic termini number reduced WBPhenotype:0002259
